Kinase: EGFR (epidermal growth factor receptor)
Species: Homo sapiens
Database: KEA3, BioGRID 2021 library
Content: binding partners from BioGRID

Interacting proteins (1576):
ITCH, LSR, MYH9, B3GALT6, TPM1, CSK, MGST1, SRPRB, CDK5, PPP2R1A, SLC3A1, CCNYL1, GLYR1, SFPQ, NCDN, CAMLG, RUBCN, NUMB, LIMA1, UBE2J2, NSF, NCLN, HEATR3, PC, RHPN1,
HIP1, TMEM97, PYCR2, SP5, SLA, ALDH7A1, PFKP, MYO9A, TEAD1, LMBR1, PRKCB, NF1, PARP1, HLA-A, PDAP1, TRMO, SPRY2, TMEM25, ABL2, NRG1, SMC2, CNTF, ATXN10, DSG2, CALU,
KRT2, ABLIM3, CDH1, HSP90AB3P, BTAF1, TGFA, YBEY, ZNF510, CNPY3, DYRK3, RNF126, SH2B3, FBXW7, CD248, JPT1, KIAA1217, VPS4B, RANGAP1, SH3GL3, BAG2, AASDH, SAV1, MPC2, SCGB1D4, KIF14,
BCLAF1, RASSF2, TRAPPC5, ATP6V1H, PTPN7, PTK2B, RHOA, ANKRD13A, FAM66E, CTNNB1, ARPC3, IDH2, IGHV1-2, ARRB2, RB1CC1, RBM39, PRKCE, CBLB, ZBTB14, NR0B2, SNRPF, GNB2, CDK1, IFT54, ATXN2,
ACRBP, PANK4, NLRP10, B4GALT1, ADRM1, SERBP1, CEBPB, FKBP4, PTPRH, HTT, TCFL5, CNBP, YES1, CCDC47, TNS3, KRTAP15-1, YTHDF1, PDS5A, XPO4, RABGEF1, PCDHGA3, RPL4, SLPI, ANKS1B, MTBP,
PRKCZ, DNAJA2, COG5, TMEM121B, BTBD18, EPN1, ACIN1, VIRMA, AHSP, SETX, MAP2K4, MGST2, UGGT1, EGFR, RUSC2, AP1S2, CDC25C, MEGF6, FBXO6, BABAM2, MYCBP2, DAZL, SH2D3A, SMARCA4, GPATCH8,
SLC12A2, ROBO4, STIL, XPO1, PARD6B, ABCE1, NCAPG, KSR1, GSDME, LRRC40, LANCL2, AFDN, LINC01139, SUB1, XPO7, ALDOA, LAMP1, PLAA, KDSR, SCYL2, FGR, PRKAR1B, BBC3, TAX1BP3, FDPS,
WASF2, SPANXA1, ANO5, FOS, ATP2B1, NR3C1, MAST2, CBY1, PPP2CB, BCL2L2-PABPN1, MMUT, EDEM1, SSB, IDH3B, ORC5, PAGE3, DCTN2, HNRNPA2B1, PRCC, FN1, PRR32, ME2, DOK6, PLCG2, EIF3K,
MICB, EXOC3, TXNDC17, RAB5IF, TSLIG3A, NME4, HNRNPH1, RBM23, HSP90AB1, CDH2, CUL4B, EXOC8, HUWE1, MCM3, ZNF114, BLK, IDH3A, PPP2R1B, ACACB, PIK3R4, ARHGEF18, IL1RAPL2, RFC4, AFG3L2, POTEG,
TUFM, CANX, TOR1A, OSBP, COPA, DHRS7B, TPI1, IPO8, NUCLEOLIN, SMTNL1, ESR2, KRT10, ACTN4, ERCC2, NDST1, TTI2, SELENOP, UBA2, PLA2G2A, CSNK1A1, ELMO2, TSG101, UCK2, LRATD2, AR,
HYCC2, CD81, PTPN12, TNS1, OS9, DOK1, ITPA, NCKAP1, MTCO2P1, FOXA1, MARS1, HBA1, AP1G1, AKTIP, CTDSPL, IDH3G, IPO11, FHIP1B, SRSF11, HMGA1, GRID1, MON2, FUS, CSRP1, HERC1,
PPP2R3A, MAP2K3, EP300, ANXA1, MAP4K1, APBB3, GZF1, EZR, GRB2, GCLM, FGF13, MPZL2, TMEM204, DHX38, KRTAP16-1, LDAF1, SLC9D1, GBF1, SOCS4, PLS3, SHD, HSPA1A, PRKDC, MAS1, PDP1,
NRK, HDAC8, PLCG1, ITGAV, SH3GL2, HEXIM1, SLC35A1, SNRPD2, SLC4A2, USP34, VAV3, HYOU1, RLIM, OLFM1, ARMCX6, MRPL43, SCFD1, FES, CD44, MRM3, DFFA, EHD4, TPM4, RASGEF1B, STIP1,
TRA2B, PFKM, CHD6, IL13RA2, PDCD10, UMPS, COL17A1, SPTLC2, FANCC, GRIN2B, SLC45A4, PATJ, ARID4B, PPP2R5C, ENHO, NUP153, XRN2, ATXN7L3B, WBP2, FOXO3, PPP2R2A, SLC35A5, PIK3CB, ARHGEF2, KRT86,
DCN, MTMR8, PTPN1, RUVBL2, STAT5A, RIOK2, PUM1, USP13, EPS15, ESRRB, NEUROD4, CYS1, SHANK2, SOX2, MYCBP, TLR2, DNAJB6, BAIAP2, OTULINL, NUCKS1, ARHGEF5, SNX2, EIF4E2, NDUFA9, STPG4,
HSD11B1, TAB1, TRAFD1, CCDC60, CENPL, HDGF, CLSPN, SOS2, IQGAP1, TUBGCP2, GABRA3, LANCL1, MUC4, WDR26, CGRRF1, SPCS2, AP3D1, HOXC10, SRRM1, JUP, PIK3R2, HRNR, PRKAA1, ATP2C1, WASL,
PCBD1, SH2D2A, P3H1, MRPL9, KRT3, AXL, BCAS4, PICALM, IL25, MIER1, CTBP1, NUBP2, DHCR24, IYD, SMG1, HMGB2, PIK3R3, FASTKD4, AP2S1, SNX4, HSPA1B, PDS5B, C6orf120, TXK, DDIT4,
SPRR1A, YWHAZ, RBM41, ALDH3A2, MPV17, PDK3, MUC12, ITSN2, RPS15A, ILF3, SERAC1, ICE1, ERI1, SEC16A, STYX, MAPK8IP2, SHC2, GNAI3, EIF5B, ACACA, CEBPZ, NPM1, RPL38, CALR, AP2A1,
ANKRD13B, KIF1A, GRM4, GRN, DPP4, IARS1, EMD, USP2, LRP8, CLNK, SOS1, CAV2, TPM3, VDAC1, CLCN5, CEMIP2, AP2B1, ATP5PB, ATIC, NPHP4, ZFYVE21, RET, SLC6A1, EXOC5, CALM2,
BCAR1, CTNNA1, RBM25, CAV1, IMMT, SPARCL1, RGS16, STAM2, DDA1, LTN1, XRRA1, XPOT, PRMT3, APEX1, CERS2, MCM4, HAS1, SNX9, CDC37, FBXW11, EPHA4, AAAS, CD300LF, DNAJA3, INCENP,
PPM1B, RPS15, NOL6, RSRC2, DUSP14, ATP2B4, SHC1, MBNL1, CAP2, IQGAP3, NEK8, LAMTOR2, CAND2, H2AC13, TOP1, HTR3A, DOP1B, APRT, TP53, ARL1, SPON2, CAMK2N1, GLUL, GAPDH, COL1A1,
TAF5L, NCAPG2, TEKT2, FBLN7, SLC7A7, SPAG7, STT3A, PSIP1, TSTD2, PTPRT, FAM186A, TOMM70, PML, RIN1, MAPK8, THOP1, ATF7IP2, C6orf47, DPP9, THEM6, AWAT2, AP2M1, APPL1, PPP6R1, ATP5MG,
DNAJC7, TADA2B, ELOVL1, AP1S1, CSMD3, MAN2A2, HECW2, DBR1, JAK1, TRAPPC3, CAPRIN1, EPB41L2, RNF19B, STOM, PSMA4, XIAP, HADHB, TGIF2-RAB5IF, DKK1, ST8SIA4, CUL5, VAV2, PID1, REXO4, NCK2,
RNF125, AGTPBP1, SSH1, DOK4, HDAC6, LSM14A, NCAPH2, RNF115, AKAP12, MOSPD3, NCK1, SKIC3, H2AC1, LRP1, SFXN3, APP, MED16, CHMP4A, FURIN, RWDD1, AOPEP, RPS6KA1, ZC2HC1A, OSMR, ITK,
KLHDC9, SSRP1, EIF2B3, LCP2, PACS2, SLC39A7, GCLC, STAT1, RUNDC3B, AHNAK, ELP1, MATR3, GCN1, TNNT3, CTNNA2, CTDSPL2, DDX20, SLC45A2, TAF4, OR2F2, HK2, PPP1R13B, DNAL4, RIOK1, KRT18,
KATNBL1, TNS2, BAG5, APBB1, HERC2, ACADSB, TRAF4, SIAE, EEF1G, MAP3K3, WDR6, DPM1, MMS19, RPL7, RPL6, ANLN, IGF1R, ARF4, KRT16, TASOR, TFRC, ANKS1A, CBX3, PFKL, TOR4A,
CIRBP, STK38, SMLR1, NDN, TOM1L1, PSMD1, ARHGEF7, NUPR1, CCDC136, LCK, CBL, CEP104, TFAP2A, HMGB1, VAPA, UBC, MFAP1, DUSP18, AP3M1, MYO1C, RPLP2, NT5DC2, PIK3CA, LARP4, PPIB,
SH2D1B, U2AF2, SLFN11, DDX47, NRAS, CORO1C, CBX2, CKAP2, RPS3, SERTAD4, IPO13, ARHGAP29, FAH, EDDM3A, UROD, TNPO2, ARMC6, TGFB1, SH2B1, HSPA5, IGFBP2, APBA3, MAST1, VRK1, COG7,
MRPL10, SLC25A13, CPD, EIF3F, AP3S1, TELO2, ERRFI1, PPP6C, SHE, UBE2V2, AREG, PDK1, PTGDS, RCN2, GEMIN6, S100A4, ZMYM4, NUMBL, NFATC2, PSMA7, CYLC2, ILKAP, FRS2, SENP8, SHB,
CSTF3, MOB4, EYS, PDCD6IP, SMG7, CD109, CEP170, PIP5K1A, LRRTM4, S100A9, LEAP2, KEAP1, EXOC4, SH2D1A, MAPK14, DIMT1, RCC2, CFL1, RAP1GDS1, DNAJC10, PTPN23, COL1A2, PEX6, PSMD4, SAMM50,
ING4, UTP15, PSMD2, NNAT, CYRIB, MUC1, TRIM28, YWHAQ, RPL23, LAT, ACTR2, MATK, DIS3, OAT, GNA13, NUTM2D, TUBB4B, CSNK2A1, CKMT1A, ITGB1, LRPPRC, HSD17B12, PDIA3, GSTK1, GLCE,
RPF1, CDC25A, GRB7, SUCLA2, ISOC2, ELP4, DDX53, HNRNPK, TSC2, SMTN, EIF2B1, TPPP2, SCRIB, BAP1, MAGED2, GSTT1, HSPA14, ARHGAP32, RPL22, APBB2, RAB18, ITIH2, KCNQ1, VIM, SDF2L1,
GIGYF2, TMEM43, BRAF, DUSP19, OXSR1, PTK2, FHL2, NSUN5, TCOF1, CTSD, RPL3, TMBIM1, NTRK2, HKDC1, HELLS, AKT1, CLK3, AKT2, IKBKG, LAMB3, AHSG, SERPINB4, STAT5B, ATP2A2, PLSCR1,
CDH5, GOLGB1, SRRM2, HS2ST1, CTNND2, DHX9, SEC13, PDGFRA, PLK1, HACL2, SCD, KCTD5, EXOC6, DERL1, LMNA, MYL12B, FGFR1, ZNF319, IGKC, SORBS2, KRT5, TNK2, GRB10, RAB3A, RRAD,
CPS1, ZW10, HSPA4, XPO6, SLITRK3, PRSS42P, NTRK1, TNPO3, NEDD4, SPTAN1, FAF2, NIBAN2, L1CAM, DOCK10, H2AC18, NONO, AMBRA1, DSTN, UBASH3B, PELO, RANBP1, CTBP2, RPS6KA3, SOCS6, ATP5F1C,
ICAM5, ARF1, UFL1, MAP3K12, TRIM33, MIF, RGS4, PTPN20, CISH, CDIPT, GPATCH2, H1-10, PEX19, NANS, TUBA1A, HSPB1, CES4A, VAV1, SLC39A11, MIPOL1, COL9A3, TM9SF3, HBEGF, AMACR, APOB,
SPINDOC, RARS1, IFI16, DNAJB11, AP1B1, MET, CARS2, LRIG2, ERBB4, ARFGEF1, NADSYN1, TBK1, PRKACA, SLCO3A1, NUP85, CHD8, TRAF3, EIF1AY, FMC1-LUC7L2, PDXDC1, AP1M1, DNM1L, DNAJC13, PHLDA1, RASA1,
SH3BGRL, MRTO4, YWHAB, ZC3HAV1, LRSAM1, PPP3CB, HNRNPA1, DNM2, UCHL1, PCDHB11, UBE3B, HMGN2, SNCA, DCTN4, CD58, RNF144A, RTL5, BMX, CD2AP, BUB3, MED24, TNFRSF10B, DIXDC1, EIF3M, GNAI1,
ZFYVE28, PIK3C2B, PFKFB3, FANK1, HNRNPAB, ZFR, EXT1, PARP2, DNAJC4, LUC7L3, PAK4, C7orf33, CAV3, UGDH, SRSF2, PIGH, UBE2N, E2F4, DCBLD2, STAT2, TOPAZ1, ITGB4, ARIH2, GEMIN4, DGKA,
NELL1, AAR2, DYNC1LI1, IFIT5, DHRSX, DNAJA1, CSE1L, DNAJC5, PPCS, MDH1, EEF1A1, SHC4, HSD17B10, OAZ1, EML6, SGPL1, NTPCR, RAB35, RPA3, CBLC, MAPT, CASP1, NDFIP1, MAPK15, RPL17,
HEXD, GRK2, DARS1, ERCC4, EIF4B, TUBB, PCNA, API5, ARHGEF12, ANKRD13D, RIC8A, DHFR, USP31, AFAP1L2, CCDC146, SPAG8, UPP1, SRC, ATAD1, NIPAL4, HSP90B1, ARFGEF3, HGS, EHD1, LRIG3,
CAGE1, SSR4, CLTA, BIRC3, KRTAP10-9, ACTA2, IPO7, RPN1, BLM, TM9SF2, HNRNPA3, ZBED6, ANXA2, MAP3K14, VAC14, THADA, AP1M2, SKIC2, MTDH, BPTF, SCGB2A1, EXOC7, DIP2A, ARRB1, CDK13,
PTK6, LPAR2, PTPRB, MGARP, POLR2A, MLXIPL, CYP4V2, HBA2, ZZZ3, SUSD1, TNIK, TPP1, PTPRU, RICTOR, GRAP2, SOCS2, OPA1, LONP1, NCAPH, FBXO25, GPNMB, PON2, GGA2, PGM1, TBL3,
SPEN, ROCK2, DMAC2, SLA2, POLE3, YAP1, DOP1A, VPS33B, KRTAP19-4, ADNP, RPA1, SOCS1, TARS2, TTI1, PDE1C, TJP1, FAR1, MYOCD, TUBB3, ILF2, RAPGEF1, IGFBP7, BCCIP, TRIM23, VARS1,
NCAM1, RBM10, EPRS1, SRRM4, SLC13A5, HDAC7, SLC3A2, PRR14, NTHL1, PPARG, NSUN2, RPRD1A, PSPC1, LRRK1, LRRC10B, ATP1B1, USP9X, HNRNPA1L2, G3BP1, NABP2, UBR4, DNAAF5, ERBB3, MUC6, SOCS5,
RAB5A, ABCD3, RAF1, NUDCD3, ARF6, LUC7L2, AAMDC, AP1G2, PSMA3, BZW2, SAR1A, SHC3, ICAM1, RHBDF2, PRIM1, CIC, ADAR, PHGDH, KRAS, ZBTB43, KRT9, ARMC8, STAP2, DHRS2, RNF11,
PTPRR, FN3KRP, PTPN11, IGHG3, SCYL1, FAR2, COG4, TOR1AIP1, PKP3, OTUD7B, DEAF1, CEND1, ASNS, HEMGN, HSH2D, TXNRD1, LRRC31, SAAL1, CD82, NBEAL2, UBASH3A, MAP2K2, TECR, CMSS1, TUBG1,
BBS10, TRMT2A, TNFRSF11A, LRWD1, HCK, UBE2S, CNTN2, GAB1, RETREG2, TRPV1, RASA4B, CAMK2A, SYT17, EXOSC3, FCGR2A, GTF2H5, LZTR1, TMEM140, PTPN18, CCDC50, GPR149, CTCFL, STUB1, STAT3, PTPN6,
ARHGAP1, UQCRC2, KCTD9P2, KRT8, ERBB2, P4HB, PRDX1, GNAS, MAP4K5, CTNND1, MYO1B, ZNF800, VCL, SPANXA2, NF2, RNF7, TIA1, EEF1B2, TUBB4A, COQ8A, DRD2, NUP93, CFTR, PTPRD, SLC1A5,
PLVAP, COPE, CBR1, ARMCX5, ZNF573, CNOT9, CALM1, SDF2, SEC61A1, COA3, AK4, RFC5, TEC, DOK2, TIMM23, PTPN22, DNAH8, SNRPD1, AHSA1, DOCK4, ADAM5, EIF2B5, REEP4, TNS4, TRPM3,
EIF2B2, SEC61B, MTOR, PCDH11Y, FDFT1, NDFIP2, ACTB, TRPS1, MAPK9, IRS2, TTC27, CTTN, DPEP3, TCP1, SUPT6H, PRICKLE1, IPO5, ZBTB22, SMC1A, TMEM203, H2AC14, COG6, ESR1, USP22, PLEKHA7,
RIPK1, PLEK2, KCTD9, RPA2, HSPA2, NXF2, GGA1, ZC3H4, VPS13A, HRAS, SLC7A5, CKAP4, XRCC5, FARSA, ALCAM, KBTBD7, MAPK3, PRKCA, CLU, IRS4, RPL14, TRIML2, FADS2, ACTA1, CD300LB,
SH2B2, CIP2A, ETF1, HSPA8, PNO1, AKAP17A, PRKN, TNC, BLNK, ABCA1, FLOT2, RER1, PTCH1, FRK, EIF3B, WIPI2, CCN2, SERPINB12, FSTL1, MT-CO2, EGF, DYNC1H1, WWC2, CLPP, FBL,
RIN2, PGRMC1, AIP, AAMP, POLDIP2, SMURF2, EWSR1, GPM6B, PPP5C, FEN1, YARS1, EMC3, ZNF516, TUBA4A, LGALS1, IPO4, UNC80, MCM6, SRPRA, DNAJC16, PCNX1, LCMT1, TUBB2A, PTPRF, GRB14,
SDR39U1, NGLY1, PKN2, EIF2AK2, TRMT1L, ADORA1, ECPAS, IGLL5, GPRIN3, PIK3R1, RNF213, TLN1, TOMM22, PDGFRB, GOT1, ATP1A1, ABCF2, DDX60, SFN, SCAMP3, TMEM267, HK1, SAMHD1, DNAJB12, CIMAP1D,
WAS, TRMT10C, FKBP8, IRS1, OR2W3, PCBP2, XPO5, PUS1, MAPK8IP1, CAVIN1, GRIK4, SH2D3C, BZW1, STX17, HSP90AA1, EREG, ATP5ME, HCFC1, RAB31, IL5RA, SULT1A1, WASF3, USP8, RPS20, PPP2R5E,
SGSM2, NOSIP, KPNB1, ETS1, NDUFS3, PM20D2, GSS, PIN4, CRKL, PTPRJ, CTSH, GGA3, HDAC1, CRK, WNT7B, PIGS, IGHG1, SNX6, DOK5, PTPN2, PTGES3, AIFM1, PTPRK, MAP1LC3A, HEATR4,
UBE3C, EFCAB3, EIF4G2, PPM1F, HNRNPL, HSPA9, FER, TRHDE, INPPL1, DNAJC11, FRAT2, SACM1L, EXOC6B, PRKAG1, PLD2, LAD1, IRAK1, UBAP2L, ERCC1, SH3KBP1, ACOT9, TIMM50, SUPT5H, PIM1, GSTP1,
ACP1, RFC3, ALDH3B1, TTN, SEL1L, CYLD, SMIM5, SLC13A4, HOOK2, SLC7A11, CNP, LRIG1, TNFRSF1A, ASXL1, ABL1, SPRED2, S100A7, RPS27, RAB1A, PTEN, ATR, WWP1, DHX16, DNAH7, NAA10,
CSTA, AP2A2, KRTAP10-2, CCDC88A, LYN, TSLIG2, SMC3, UBE2F, CLTCL1, HLA-B, STAP1, NKX2-1, TXN, H2AX, SPATC1L, ABHD8, CD59, MRGPRG-AS1, DEFA1, ATAD3B, JAK2, GJB1, STARD3, SESN2, CLPX,
RGS2, PRKAR1A, ZC3H14, CDC34, MTG1, SNX29, BCAR3, EPS8, PMM2, LTK, S100A10, YBX1, ITGB2, MUC16, DUSP3, SPAG6, IPO9, BIRC2, MICOS10, NDUFS1, PCDHA7, TSC1, ZCCHC18, COG1, PAK1,
HPN, HTATSF1, EIF6, SUGP2, MYO1D, PPARGC1A, TRAF2, GABARAPL2, UBE2G2, SYK, STK26, SNRPA1, DLK1, GMPR2, SSBP1, TNPO1, RPTOR, SWT1, LGALS3, EPHA2, RPS26P11, SOCS3, DDX5, MAP4, ZAP70,
PTPRA, CPVL, SPTLC1, TIPARP, LGALS8, SNX1, TARS1, MIR22HG, PPM1A, MORC2, LOC400499, TCIRG1, LCA5L, STRAP, TUBB6, MDP1, WDR7, CHCHD3, ATP5F1A, KRT1, PLD3, CRCT1, DDHD1, PIP4K2B, JAK3,
EIF2B4
